Organism: Homo sapiens
Source: KEA3, Cheng.KSIN library
Content: kinase-substrate interactions compiled by Cheng and colleagues

Substrates (5):
- HLCS (holocarboxylase synthetase)
- ASAP3 (ArfGAP with SH3 domain, ankyrin repeat and PH domain 3)
- ZHX1 (zinc fingers and homeoboxes 1)
- MTA1 (metastasis associated 1)
- GRK5 (G protein-coupled receptor kinase 5)

Kinase: MAST1 (microtubule associated serine/threonine kinase 1)
